Organism: Homo sapiens
Source: Probes & Drugs

Targets (38):
- ALDH1A1 (aldehyde dehydrogenase 1 family member A1): biochemical pActivity 4.4
- ALOX15 (arachidonate 15-lipoxygenase): biochemical pActivity 5.0
- AMPC: biochemical pActivity 4.95
- BLM (BLM RecQ like helicase): biochemical pActivity 4.5
- CYP1A2 (cytochrome P450 family 1 subfamily A member 2): biochemical pActivity 4.6
- CYP2C19 (cytochrome P450 family 2 subfamily C member 19): biochemical pActivity 4.6
- FBXO3 (F-box protein 3): biochemical pActivity 4.65
- FFP: biochemical pActivity 4.6
- GLA (galactosidase alpha): biochemical pActivity 4.5
- GRIA1 (glutamate ionotropic receptor AMPA type subunit 1): biochemical pActivity 7.16; cellular pActivity 7.18
- GRIA2 (glutamate ionotropic receptor AMPA type subunit 2): biochemical pActivity 7.16; cellular pActivity 7.18
- GRIA3 (glutamate ionotropic receptor AMPA type subunit 3): biochemical pActivity 7.16; cellular pActivity 7.18
- GRIA4 (glutamate ionotropic receptor AMPA type subunit 4): biochemical pActivity 7.16; cellular pActivity 7.18
- GRIK1 (glutamate ionotropic receptor kainate type subunit 1): biochemical pActivity 5.58; cellular pActivity 7.28
- GRIK2 (glutamate ionotropic receptor kainate type subunit 2): biochemical pActivity 4.88; cellular pActivity 4.54
- GRIK3 (glutamate ionotropic receptor kainate type subunit 3): biochemical pActivity 5.58; cellular pActivity 7.28
- GRIK4 (glutamate ionotropic receptor kainate type subunit 4): biochemical pActivity 5.58; cellular pActivity 7.28
- GRIK5 (glutamate ionotropic receptor kainate type subunit 5): biochemical pActivity 5.58; cellular pActivity 7.28
- GRIN1 (glutamate ionotropic receptor NMDA type subunit 1): biochemical pActivity 5.59
- GRIN2A (glutamate ionotropic receptor NMDA type subunit 2A): biochemical pActivity 5.59
- GRIN2B (glutamate ionotropic receptor NMDA type subunit 2B): biochemical pActivity 5.59
- GRIN2C (glutamate ionotropic receptor NMDA type subunit 2C): biochemical pActivity 5.59
- GRIN2D (glutamate ionotropic receptor NMDA type subunit 2D): biochemical pActivity 5.59
- GRIN3A (glutamate ionotropic receptor NMDA type subunit 3A): biochemical pActivity 5.59
- GRIN3B (glutamate ionotropic receptor NMDA type subunit 3B): biochemical pActivity 5.59
- GRM6 (glutamate metabotropic receptor 6): cellular pActivity 4.13
- HPGD (15-hydroxyprostaglandin dehydrogenase): biochemical pActivity 4.82
- HSD17B10 (hydroxysteroid 17-beta dehydrogenase 10): biochemical pActivity 4.7
- KDM4E (lysine demethylase 4E): biochemical pActivity 4.97
- KMT2A (lysine methyltransferase 2A): biochemical pActivity 4.4
- LEF: biochemical pActivity 5.3
- MAPT (microtubule associated protein tau): biochemical pActivity 4.75
- MEN1 (menin 1): biochemical pActivity 4.4
- PHKA2 (phosphorylase kinase regulatory subunit alpha 2): biochemical pActivity 4.8
- PKM (pyruvate kinase M1/2): biochemical pActivity 5.0
- RECQL (RecQ like helicase): biochemical pActivity 5.85
- TDP1 (tyrosyl-DNA phosphodiesterase 1): biochemical pActivity 5.9
- THRB (thyroid hormone receptor beta): biochemical pActivity 4.0

Compound: NBQX
